Organism: Homo sapiens
Source: Enrichr library Elsevier Pathway Collection
Set type: genes taking part in a curated pathway
Resource: http://www.transgene.ru/disease-pathways/

Genes (42):
- AKT1 (AKT serine/threonine kinase 1)
- APAF1 (apoptotic peptidase activating factor 1)
- BAD (BCL2 associated agonist of cell death)
- BAX (BCL2 associated X, apoptosis regulator)
- BCAR1 (BCAR1 scaffold protein, Cas family member)
- BCL2 (BCL2 apoptosis regulator)
- BCL2L1 (BCL2 like 1)
- CASP3 (caspase 3)
- CASP9 (caspase 9)
- CREB1 (cAMP responsive element binding protein 1)
- CTNNB1 (catenin beta 1)
- CYCS (cytochrome c, somatic)
- FOS (Fos proto-oncogene, AP-1 transcription factor subunit)
- FOXO1 (forkhead box O1)
- FOXO3 (forkhead box O3)
- GRB2 (growth factor receptor bound protein 2)
- GSK3B (glycogen synthase kinase 3 beta)
- JAK1 (Janus kinase 1)
- JAK2 (Janus kinase 2)
- JUN (Jun proto-oncogene, AP-1 transcription factor subunit)
- LEF1 (lymphoid enhancer binding factor 1)
- MAP2K1 (mitogen-activated protein kinase kinase 1)
- MAP2K2 (mitogen-activated protein kinase kinase 2)
- MAPK1 (mitogen-activated protein kinase 1)
- MAPK3 (mitogen-activated protein kinase 3)
- MDM2 (MDM2 proto-oncogene)
- MTOR (mechanistic target of rapamycin kinase)
- MYC (MYC proto-oncogene, bHLH transcription factor)
- PDPK1 (3-phosphoinositide dependent protein kinase 1)
- PIK3CA (phosphatidylinositol-4,5-bisphosphate 3-kinase catalytic subunit alpha)
- PIK3R1 (phosphoinositide-3-kinase regulatory subunit 1)
- PRKCA (protein kinase C alpha)
- PTEN (phosphatase and tensin homolog)
- PTK2 (protein tyrosine kinase 2)
- RAF1 (Raf-1 proto-oncogene, serine/threonine kinase)
- SHC1 (SHC adaptor protein 1)
- SOS1 (SOS Ras/Rac guanine nucleotide exchange factor 1)
- SRC (SRC proto-oncogene, non-receptor tyrosine kinase)
- STAT3 (signal transducer and activator of transcription 3)
- STAT5A (signal transducer and activator of transcription 5A)
- TCF7 (transcription factor 7)
- TP53 (tumor protein p53)

Set: Cowden Syndrome
